# L-methionine transmembrane transporter activity

Organism: Pseudomonas aeruginosa PAO1
Source: Gene Ontology annotations
Aspect: molecular function
Evidence codes: IBA biological aspect of ancestor

Enables the transfer of L-methionine from one side of a membrane to the other. L-methionine is 2-amino-4-(methylthio)butanoic acid.

Genes annotated directly (2):
- PA2350 (methionine ABC transporter ATP-binding protein): enables, IBA
- PA5503 (ABC transporter ATP-binding protein): enables, IBA

Identifier: GO:0015191
Parent terms: is a L-amino acid transmembrane transporter activity; is a methionine transmembrane transporter activity
